GO term: bone remodeling
Species: Gallus gallus
Database: Gene Ontology annotations
Description: The continuous turnover of bone matrix and mineral that involves first, an increase in resorption (osteoclastic activity) and later, reactive bone formation (osteoblastic activity). The process of bone remodeling takes place in the adult skeleton at discrete foci. The process ensures the mechanical integrity of the skeleton throughout life and plays an important role in calcium homeostasis. An imbalance in the regulation of bone resorption and bone formation results in many of the metabolic bone diseases, such as osteoporosis.
Identifier: GO:0046849
Synonyms: bone remodelling
Parent terms: is a tissue remodeling
Child terms with annotated genes: bone resorption (5)
Aspect: biological process
Evidence codes: IBA biological aspect of ancestor; IEA electronic annotation

Genes annotated directly (1):
- EFNA2 (ephrin A2): involved in, IBA; IEA

Genes annotated directly: involved in, IEA (7):
EPHA2, HTR1B, LGR4, NOTCH2, P3H4, SPP2, TRAF6

Further genes annotated to more specific terms (4):
GPR55, PTK2B, SRC, TPP1
